Organism: Homo sapiens
Source: Probes & Drugs

Targets (11):
- CHRM1 (cholinergic receptor muscarinic 1): biochemical pActivity 7.5
- CYP3A4 (cytochrome P450 family 3 subfamily A member 4): biochemical pActivity 4.8
- ALOX15 (arachidonate 15-lipoxygenase): biochemical pActivity 5.7
- CYP1A2 (cytochrome P450 family 1 subfamily A member 2): biochemical pActivity 4.9
- TSHR (thyroid stimulating hormone receptor): biochemical pActivity 5.4
- BLM (BLM RecQ like helicase): biochemical pActivity 8.55
- KMT2A (lysine methyltransferase 2A): biochemical pActivity 4.4
- NOS3 (nitric oxide synthase 3): inhibitor
- PMP22 (peripheral myelin protein 22): biochemical pActivity 4.02
- NOS2 (nitric oxide synthase 2): biochemical pActivity 4.22; cellular pActivity 4.22
- MEN1 (menin 1): biochemical pActivity 4.4

Compound: CANAVANINE
